Gene list: COLO 800
Species: Homo sapiens
Database: Harmonizome dataset Klijn et al., Nat. Biotechnol., 2015 Cell Line Gene Expression Profiles
Set type: cell line
Association: gene-cell line associations by differential expression of gene across cell lines
Measurement: gene expression by RNA-seq

High expression (914):
SPRED1, DNAJC13, CTHRC1, PIK3R4, GPR180, NPHP3, LHFPL2, B3GLCT, ATP1B3, COPG1, RAB7A, ATR, SNX4, PDS5B, TTC19, SEPTIN7, SDC3, TPMT, TOR1AIP1, MAPDA, DPY19L1, SNX1, TNFRSF19, RPN1, LRP12,
CLN5, PSMD6, NEMP2, NHLRC3, IL1RAP, GLB1L, SEC61A1, IGSF3, KLF9, ZNF106, EIF2AK4, SNX10, KBTBD2, RCN2, ALG6, LOXL4, SUCLG2, SNRPB2, NPTXR, TGDS, RAB8B, MIR4647, MT-TR, RNF111, RB1,
BCAP29, MPZ, KATNAL1, LINC00310, UGGT1, HUS1, UGP2, POMP, UBR1, SLC26A2, EMC7, SECISBP2L, TMEM17, THBS2, PRICKLE2, ZDHHC20, ETV5, KREMEN1, ITGA9, TSLIG3B, TMTC2, ACVR1, FBXO7, ZNF148, SLC35A5,
KLHL20, RFTN2, XRN1, CNTD1, SYNM, U2SURP, OSTM1, BFSP1, MIPEPP3, RELL1, ANKH, CCDC122, ISY1-RAB43, INPP5F, MRPL3, SNX22, NFATC2, SHC4, STARD13, HPS5, ISY1, FKBP1A, CERT1, SASH1, SLC5A4,
MYH10, MBNL2, XPO4, TMEM229B, DOCK10, NAPEPLD, TMEM181, KAT2B, SELENON, ATXN7, HOXA5, GAS2L3, DNAJB11, RETREG1, WWTR1, ATP1A1-AS1, MIR4657, ACSBG1, ATP6V1B2, TYRO3, SPARC, HEG1, DCTN6, POLK, KBTBD6,
ACSL3, SACS, PMP22, MOSMO, TPT1-AS1, GPNMB, THOC7, PCDHGA11, CSNK1G3, PKD2, CHSY1, PDIA3, ADAM10, THEM4, MMADHC, MELTF-AS1, PPIB, RBMS1, USP8, IFNGR2, PCDHGC3, S100A1, PRNP, ENDOD1, APOLD1,
TXK, MELTF, FNDC3A, INTS9, PDIA3P1, SPPL2A, DPH6-DT, PTGFRN, TACR2, TMEM87A, CEP63, PCDHGA3, TENT5A, FKBP14, SNTB1, PIGX, UBXN8, PCDHGC4, MOSPD2, C7orf25, LOC100132215, MYO5A, PCDHGA2, SERPINE2, KDELR2,
PCDHGA4, PCDHGA5, PCDHGB4, KDELR3, MIMS1, PCDHGA9, PCDHGA1, PCDHGA7, CHST14, OPN1SW, PCDHGA8, HAPLN3, CSPG4, CHST11, PCDHGB3, EMILIN1, FKBP7, IFT88, PCDHGA6, PCDHGB2, RCBTB2, ARHGAP31, C1QTNF3, RAB13, JAK2,
EOGT, PCDHGA10, LRCH1, PCDHGC5, PTAR1, PCDHGA12, ALG11, ZNF280D, ERO1B, GNG12, PCDHGB6, ZCCHC24, CLASP1, MTMR6, PCDHGB7, PCDHGB1, USP50, TVP23B, ARHGAP42, RBM43, SLC24A5, ATP6V1C2, PCDHGB5, ATP1A1, RDX,
STON1, SPATA13, AKAP11, ZCCHC17, EHBP1, FAM86DP, TMF1, STON1-GTF2A1L, HMGXB4, ZC3H13, LRRC17, NUSAP1, COG6, SRGAP2B, NUS1, BACE2, FRMD5, SMPDL3A, ARSB, SLC25A26, ROPN1L, POGLUT3, ARHGEF11, DOCK7, ATP5F1EP2,
SLC23A2, SIPA1L2, SESN3, RARB, NUP50, AEBP1, MIR1825, MT-TW, KPNA3, ACAD9, TRIB2, FAM167B, ST3GAL5, TAX1BP1, PDGFA, ECM1, SUMF2, DLEU2, SKAP2, SSR1, MESD, ANXA5, SYCP3, CYP4V2, MAPK1,
CDK19, COPZ2, SNAP23, RNF144A, CTSK, CALU, GK5, FOXN2, DET1, OAF, RDH12, PCMT1, UXS1, SRPRB, PACSIN2, SLC37A3, CEMIP, QKI, IL17D, ALDH1A3, TAMALIN, SNX13, SLC26A4, TGOLN2, SNAI1,
SGK1, COG3, C22orf15, ATP6V1C1, SPATA31H1, MCAM, SH2B3, QDPR, LRRC58, COPS2, SH3BP5, FNTB, LOC728715, LOC339666, LINC00997, SRBD1, DSTYK, ASTE1, TMED5, CADM4, BZW2, REV3L, HTR2B, LOXL3, LRRC57,
DLEU1, LUZP6, MTPN, SLC25A40, GPR62, MITF, MORN2, CYCS, RYK, SPRY2, LARGE1, IGF2BP3, LPCAT2, LPAR6, RIMOC1, AP1S2, PLEKHO2, TBC1D10A, MGAT5, CKAP2L, HIF1A-AS2, VPS36, PINX1, TRAK2, CILK1,
NUP50-DT, RHOQ, KIF16B, PCDH12, GPD2, FARP2, MINDY2, B4GALT6, MBP, BIN3, ITGB8, BSX, TMEM106B, TDRD7, TMEM117, SLC25A30, TNC, PCOLCE, BECN1, MAN1C1, LCTL, CD58, TYW5, MRPL35, LRGUK,
NUP58, MIR630, SNUPN, UTP14C, INTS6, TUBB2A, NFE2L2, CDC27, SSH1, GPR137B, LEPROTL1, LMLN, ETV1, NUFIP1, DSTN, DNAAF1, TIAM1, CKAP2, NDRG1, BTBD1, BPNT2, SKIC8, HERC2, ICAM1, MEX3C,
TM2D1, ADAM17, KCTD20, BAMBI, SLC1A4, CD302, RFC3, PRKAR2B, PRR7-AS1, PLEKHA4, PGAP1, GSN, ZNF658, STX12, HEXA-AS1, PGM1, JAZF1, NMNAT1, CYBRD1, PTPRG-AS1, FYTTD1, SNED1, LOC100506985, FZD1, COQ10B,
LACC1, FLJ42351, RGS5, MORF4L1, NANOS1, PTPN12, MICU2, CHST6, PCOLCE-AS1, MIA-RAB4B, PRC1-AS1, UBL3, SPRY4, CD59, ARMC9, SLC35B2, PIGM, RBAK, FRMD4B, BMP8B, CSNK2A3, ARNT2, AKAP6, CPQ, CNP,
ABHD2, KIFAP3, PHTF1, ACAP2, FMN1, ECHDC1, IRS2, TRAF3IP2, TMEM230, OXCT1, OAZ2, POLR2M, HMCES, TNIK, ELOA-AS1, MED4, UBA3, STAM2, CDCP2, BTBD3, TMEM50B, COPA, TOPBP1, PLAT, TMX4,
TRIM23, WBP4, MKLN1, ACP5, NR4A2, SYNJ1, RAP1A, DPP8, RAB38, UBXN2A, GLCE, CRYL1, FBXL13, NPHP3-ACAD11, APOBEC3A, ATP6V1E1, CITED1, ANTXR1, CHURC1-FNTB, LOC100506136, MMP15, AP4E1, TNRC6B, CIAO2A, PAK2,
LYST, SRRD, ERLEC1, SPTBN1, UBE3A, RASSF8, BLOC1S6, ST7L, KDM1B, TNKS2, PIP4P2, DPH3P1, SDCBP, FMNL2, TNS3, CREB3L2, HTRA2, TCF12, RSPH9, NRP2, GULP1, TGFBR3, DHX36, PLPP3, PDIA6,
GPR155, TMEM45A, TMEM131, CDC50A, PAQR8, CAPN3, SF3A1, TMEM67, TCAF2, CLDND1, CBX3, EGFL8, RAC1, ANKS1A, SGCE, CATSPERH, FOXD2, CFAP20DC, TBC1D4, NCK2, KCNRG, ZMYM5, ESCO2, MLANA, MEF2A,
MT-TS1, NBEA, TRPM7, ABCG5, DNAAF9, CDK2AP1, ATOX1, MTMR9, ADAMTS4, HIBADH, TBCEL, SHROOM2, ZNF12, IGF2R, LINS1, FOXO1, DNAJC3, VWA8, ZFYVE16, LRRC28, TRAF1, ANK3, C1QTNF3-AMACR, NUDT15, RASA3,
HSPA6, C5orf22, ASH2L, TFRC, DERL2, AHR, LRRC8C, GAREM1, IGIP, MTIF3, LINC00673, MT-TI, STARD3NL, HEXB, DAG1, LOC642236, SCUBE3, GLUD2, DUSP4, TP53TG5, SERPINE3, AMACR, LAMP2, ICMT, CTSO,
PARVB, SCCPDH, CEP97, PMEL, ZWILCH, ITGB5, IBTK, P2RX6, GUCD1, ARL15, HYCC1, COL9A3, SSR3, VAT1, P4HA1, APH1B, SLC35B4, RNF6, NCBP2, DYNLT3, SENP5, TRPV4, ARSK, LOC643387, RBL1,
PSMD6-AS2, STRADB, KLHL29, EDEM1, PBK, SPRED2, HAT1, WSB2, DGCR11, SKA3, MAFF, DLEU2L, CD63, TANC1, SEC11A, TBXAS1, PMEPA1, CRPPA, TAF1B, DDT, PANK2, PIKFYVE, ZNF827, RNF13, CHPT1,
MFAP3L, SRGAP2, ITM2B, CRIPT, SGK3, SVIL, ORC5, LOC100507564, NECTIN3, PLOD3, BCL2A1, TTC23, LYRM2, DDTL, AAK1, ANP32CP, AKAP12, CYP27A1, TNKS, SCARB2, ASB3, PURB, CHAMP1, DPH6, ZNF322,
MT-TK, CNTF, TSPAN14, RP9, GPR75-ASB3, MICOS10-NBL1, TRIM54, PNPLA3, TBC1D7, MAD2L1BP, PKD1L1, MCM8, SLA2, MINPP1, ATRN, SPC25, BBS5, TIGD4, PRKAR1A, ST6GALNAC2, OIP5-AS1, GPCPD1, MBOAT1, SMAD3, WLS,
PIGH, ZNF77, FYN, ARPP19, CNST, NSUN3, VPS41, C5orf15, GSEC, RASSF4, VPS13D, SEC14L2, RRM2, SEC22A, UBA5, C8orf44-SGK3, DLX1, TRIM13, CLN8, SHISA4, GPR19, FZD6, PPARA, CMTM6, NBL1,
KIAA1549L, OSBPL1A, ST13, IGFBP3, RCBTB1, VEPH1, RNF7, CBLB, HIF1A, ZNF697, NHSL1-AS1, HOXA3, CCSAP, CTDSPL2, UHMK1, IFT81, KNL1, GALNT2, NGFR, TEKTIP1, CRELD2, TXNDC12, CCZ1B, FNDC3B, GMPR,
MAP3K1, MFSD1, DPY19L1P1, MT-TQ, LDLRAD3, LRRIQ3, ANKRD44, PIGF, TMEM87B, CNOT4, CENPQ, TANGO2, SUSD5, DIXDC1, SCARF2, JAM3, GNB4, TSPAN3, MIR635, SNORA53, BNIP2, LCMT2, MDFIC, EFCAB14-AS1, INKA2,
CLDN20, SHMT1, CREBL2, TCFL5, FAXDC2, S100A3, HLA-DMA, DEPDC5, C3orf49, AP3M2, CD276, QTMAN, TULP4, EXTL2, TMEM106A, TMPRSS5, SLC30A7, HSPH1, C5orf34, SEC24A, ST3GAL4, HMGB1, RNASEL, NES, RNF5P1,
EHHADH-AS1, CEP19, PHACTR1, GPM6B, CBR3-AS1, KHDRBS3, SYNE3, IMMP2L, ST6GAL1, SNORA31, HCFC2, ALG5, GASK1B, CD83, SEPTIN2, NSG1, TRIP12, EVI5, CCT6A, KLHL27, LOC100507346, TMED10, CYP2U1, MTERF1, CEMIP2,
ABHD13, YIPF4, NIPSNAP2, IGSF8, KLF12, HS2ST1, FZD7, SUGT1, POFUT1, RMDN3, PRC1, SERPINB6, USP12, PPP1R12B, RASA2, GPRC5B, MIR4263, SPSB1, MFSD12, PGF, STPG4, PRKD3, MAN2A2, RAPGEF4, UBR3,
RNF130, FLACC1, LOC341056, OPHN1, FEM1C, HLA-DMB, ARL13B, IL10RB, SNORD118, SERINC1, PFKFB4, ABHD17C, GYG1, NPR1, MNS1, KCNJ13, MYEF2, ATM, SORBS1, TMEM35B, PIGZ, ANKRD54, NACA4P, KCNAB1, PRKACB,
RNF157-AS1, GLMP, NIM1K, PSMC2, NHSL1, SLC39A10, ATE1OSP, ASAH1, FAM3C, CEP350, MANEA, IREB2, MCC, ITGA1, PXYLP1, SEMA3B, INTS14, PTCH1, LOC338667, SEC61G, PLEKHH1, PCTP, SH3PXD2A, GPALPP1, PPT2-EGFL8,
TMEM169, ESD, C2orf42, FP6628, MEGF9, PPT2, UBOX5-AS1, TMEM64, PRR14L, IFNAR1, ADPGK, COPB2, FAM91A1, IDH3A

Low expression (669):
LONP2, TMOD4, SHKBP1, MAP4K3, SH3GLB2, JUND, LOC100293704, PPP4C, KAT8, DPH7, E4F1, NOXA1, SNORD60, FSCN2, ZFP90, CCDC88C, LOC100272217, JPH3, HNRNPA0, ZBTB45, PLAC8L1, MED25, FPGS, BEND3P3, UQCC3,
TSEN54, LOC100289511, UIMC1, EHMT1, SPSB3, MRPS2, MARK2, SLC25A39, SNORD33, STX18-AS1, SNORD38B, STX1B, C9orf40, ZNF646, RPL28, GTPBP3, RCE1, ZNF787, SLC6A9, ACTL10, RPS19, PHKA2, AKAP8L, LOC100507656, SMUG1,
TGM1, LOC143666, FBXO46, ZNF607, ZNF48, FKBP8, CENPV, LYG1, C19orf48P, WDR59, CCDC163, UPF1, DEDD2, STPG3, ZNF574, RAB40C, ASMTL-AS1, PRMT1, SEC24B-AS1, FTH1P3, CTAGE7P, LIG1, LSM4, LAS1L, RPL13,
TBL3, ECHDC2, C1orf35, MSLN, SMG1P5, ELOF1, IER2, P4HTM, ZNF833P, CPSF1, XAB2, MIR570HG, SNORA69, LOC100506596, TSPAN12, NDUFS8, INSRR, TBC1D3, SRSF5, CYTH2, PRPF31, CYTH1, TESMIN, ARL13A, FBL,
NELFA, LOC100652758, CTBP1, CDC34, MEIOB, FBRSL1, SIRT7, RNPS1, TAFAZZIN, SLC5A10, SNORD88B, EXD3, CD2BP2, MVD, RNF44, AXIN1, POLR3E, CNFN, MRPL4, ZNF571, TRAPPC5, NUP62, TSLIG3C, UBALD1, C10orf95,
TRIR, USP43, ZNF263, MYORG, U2AF2, MARCHF8, AKT2, LOC100506499, OGA, TUFM, CAPN15, NELFB, IRF3, TEN1-CDK3, DNM2, SURF6, RUVBL2, WDR5, PUS1, SNRNP70, EOLA1-DT, CATSPERG, DDA1, SLC9B2, ZNF346,
ATP8A1, HEXD, MIR4722, PHPT1, CATIP, NSDHL, WDR83, ENTR1, ZMYND19, CDK9, DDX41, SNORD36B, INO80E, MIR3615, SH2D3A, CLASRP, KLC3, MMACHC, KLF16, TBC1D10B, MIR641, MT1F, FZR1, LOC100130428, TSR3,
RHBDL1, MEGF6, GFOD2, ZNF653, ZNF839, SSNA1, LOC400590, CCNB3, DDN, SETD1A, VPS9D1, OFD1, NDUFV1, EBP, FLJ38717, SGK2, ABCC1, CARM1, PDE4C, KLHDC4, TMC4, ZNF768, MIR3651, DAZAP1, SLC25A28,
REX1BD, VPS9D1-AS1, TCF3, TPRN, CTBP1-AS, GAPDHS, OGFOD2, TMEM161A, CFAP251, ZNF496, ZNF668, CAMK1D, PCBD2, ANTKMT, CCS, NKPD1, UBAC1, ZNF573, NUBP2, SNORA84, SLC16A13, INPP5E, MRPS34, ZNRF1, SFSWAP,
CIZ1, IGFALS, RRP1, PRICKLE4, LHB, SNAPC4, CCDC124, PRR14, VPS51, GFER, LOC202181, FHIP1B, FBXW9, RPUSD1, SNHG10, PTBP1, TSTD1, SDR39U1, MIEF2, PIK3IP1, IQUB, HSD11B2, RPL36, ZNF44, LOC100653061,
PGP, MACROH2A1, IKZF2, COMTD1, UQCC4, MAP3K21, OTUB1, CENPT, GGA3, SMPD5, ZNF598, PAXX, C9orf152, RPL18, MAPKAPK5-AS1, TSSK6, POLL, NBEAL2, PPP1CA, FAIM, MUS81, CFAP210, ZNF524, TRIM8, ABCA1,
ZNF865, WIZ, LUC7L, MED26, ITGA2B, EZR, SNX15, TMEM238, DNAH11, REXO4, LMTK3, CAMSAP1, GOLGA2P5, TNFRSF10A-DT, KMT5C, NLRX1, PPP1R26-AS1, CAMK2G, CHTF18, ISCU, EEF2, RBM42, TMEM203, ALDH5A1, ZNF837,
SAXO4, CEACAM19, MRI1, CATSPERQ, CGAS, PNKP, TRAF7, PTGES2, ANAPC2, ATXN2L, CIAO3, PRSS54, ARRDC1, CPSF7, DKC1, PHKG2, MTA1, TRIM41, RABL6, GTF2F1, NADSYN1, ZNF784, MTRNR2L1, TIMM17B, MAP1S,
FAM193B, DRC2, H1-2, KATNB1, ZNF250, H2BC6, NOP53, DHCR7, EEF1B2, GTF3C5, MIR3936HG, CTU1, POLR2E, FBXL15, HCST, TRAP1, CMIP, DDX54, FAU, LOC171391, LOC283922, DALRD3, DUS1L, LOC100506411, BBS1,
PILRA, NDUFS7, GMIP, COX4I1, ANAPC7, LSS, TMEM186, MIR4737, ALDH16A1, PEX5, PGAM5, ZNF321P, RBM4B, WWOX, CENATAC, MAP2K7, LOC100132287, SNORD104, UQCRFS1, GRIPAP1, LOC100128164, RHOV, DNASE1L2, TRIM25, ZNF420,
LOC100505564, NDUFB7, CD37, GRK2, GATAD2A, LOC100129484, FBXW5, SMAD1, FBXL19, WDR83OS, HOOK2, PABPN1, EDC4, HAUS5, LTA4H, RPP25, MIR4469, ZNF579, DYRK1B, SDHAF1, IPO5P1, AP1G2, PIERCE1, SH2B1, RACK1,
BCL2L2-PABPN1, CSNK1D, SACK1G, HSPBP1, ZNG1B, ZNF444, RPL35, CELF1, CHERP, CDC42SE2, ZGLP1, MRPL38, TSSC4, CDCA7L, BCAT2, AQP6, CRACR2B, SLC38A5, KEAP1, NFKBIA, THOC6, KLC2, IZUMO4, CSNK1G2, NDOR1,
BAIAP3, MAPK15, CAMSAP3, RPH3AL, MZT2A, PRKX, FAM229A, C19orf47, WDR90, FOXRED1, SCAF1, PPAN-P2RY11, SMC1B, CORO6, MIRLET7D, CDK10, DNLZ, DDX23, LOC284600, ATXN7L3, MAEA, GSK3A, AFMID, LETM1, CCDC12,
MFNG, DHRS4-AS1, PARGP1, NAA40, VPS72, MAF1, ITGAL, APEX2, MAPKAPK3, ZNF749, MEF2B, CACNA1A, CRABP2, IL4I1, REXO1, QTRT1, BAX, HDAC6, RAP2C, FLJ13224, WDR6, RNF126, ACIN1, ZNF33A, NEDD8-MDP1,
SH3BGRL2, SMPD3, HPX, RBM39, TRIM11, NUDT16L1, TAF6L, RASSF7, PACS2, RNASET2, ELFN2, NACC1, METTL26, SLC4A9, CLTRN, MGC15705, PRKD2, TOB1-AS1, LOC554206, AS3MT, RANBP3, MTA2, TMEM160, TDP1, SEC16A,
LENG8, PROSER3, CACTIN, XRCC3, LOC100293044, PHAF1, NOSIP, METTL17, FRS3, CAMKK2, GRK6, POLD1, PAWR, NUMA1, SPOUT1, PLD3, YIF1B, C19orf53, CPT1A, AKAP8, TUT1, EARS2, FBXL8, GDPD3, SUGP1,
LTO1, BABAM1, MIR3661, NRARP, LOC100506314, RNF40, INTS11, VPS13A, ZNF628, MKNK2, TAF7, CASKIN1, STEAP2, PHKB, MNAT1, INO80B, TEN1, RCN3, SRRT, LINC00115, ZNF276, USP31, HCN3, UBE2D2, OSCAR,
LOC100507395, ZP3, PDCD5, KCTD13, GLYR1, HNRNPAB, THOP1, SRCAP, PPP1R16A, YDJC, PBX1, PDCD2L, C9orf163, TRAF2, MYO15B, DCAF5, EXOC7, NHERF1, INSR, NR2F6, KMT2B, CDK3, CELF5, ZSCAN5B, PIP4P1,
TSSK4, SMYD5, H3C10, CHMP1A, RPS5, FAM32A, MRPL49, SF3A2, BRF1, NOC4L, TEC, PRPF19, ZNF664-FAM101A, BCKDHA, TMEM120B, WDR74, BTRC, FBXO31, CCDC57, CDC37, ZNF558, LOC730081, ARMC5, SLC39A11, GRWD1,
PAX8, FIZ1, ENDOG, TOMM40, ALKBH7, MMRN2, MCRIP2, RPS11, DOHH, ZNF511, TRPV1, CFB, MKS1, RNF32, PPP2R1A, LRSAM1, ZNF35, RAB3IP, FAM120A2P, KHNYN, ATF5, PIAS4, NMU, ZC3H12A, DNAAF2,
ARHGEF18, ITGB2, AKR1A1, CLTB, EPB41L4A-AS1, PPAN, PROB1, PLEKHJ1, HINFP, PAGR1, PSMD9, RPL10A, ATG16L2, PMPCA, PPIP5K1, MIR4745, MIR4721, SNORA70, LOC100506922, SNRPA, DNAJA3, CDK5RAP3, GADD45GIP1, GGT1, ZNF585A,
UNG, NOA1, LOC100505666, ODF2, ZACN, ARRDC1-AS1, ELOB, RHOT2, HMGB3, SLC7A5P2, EME2, LOC100507306, EPN1, PRDX1, TM7SF2, AAMP, EDF1, OTUD5, ZNF585B
